# pulmonary valve morphogenesis

Organism: Macaca mulatta
Source: Gene Ontology annotations
Aspect: biological process
Evidence codes: IEA electronic annotation

The process in which the structure of the pulmonary valve is generated and organized.

Genes annotated directly: involved in, IEA (13):
ADAMTS19, ADAMTS5, BMP4, HEY2, HEYL, JAG1, NOTCH1, NOTCH2, SLIT2, SMAD2, SMAD6, STRA6, TGFB2

Further genes annotated to more specific terms (2):
- TBX20 (T-box transcription factor 20)
- GJA5 (gap junction protein alpha 5)

Identifier: GO:0003184
Parent terms: is a heart valve morphogenesis; part of pulmonary valve development
Child terms with annotated genes: pulmonary valve formation (2)
